Curated Gene Ontology annotations of one organism
Evidence codes: EXP inferred from experiment

copalyl diphosphate synthase activity (molecular function, GO:0050559)
- PvCPS (Copalyl diphosphate synthase): enables, EXP PMID:28869716; enables, EXP PMID:31978464

geranylfarnesyl diphosphate synthase activity (molecular function, GO:0044687)
- PvPS (Preasperterpenoid A synthase PvPS): enables, EXP PMID:28671289

geranylgeranyl diphosphate synthase activity (molecular function, GO:0004311)
- PvPS: enables, EXP PMID:28671289
- PvCPS: enables, EXP PMID:31978464; enables, EXP PMID:28869716

extracellular region (cellular component, GO:0005576)
- lpmo1 (AA9 family lytic polysaccharide monooxygenase A): located in, EXP PMID:30847851

Organism: Talaromyces verruculosus
